Curated gene-disease associations, Comparative Toxicogenomics Database
Organism: Homo sapiens

CUTIS LAXA, AUTOSOMAL RECESSIVE, TYPE IID: ATP6V1A (OMIM 617403)
CUTIS LAXA, AUTOSOMAL RECESSIVE, TYPE IIIA: ALDH18A1 (OMIM 219150)
CUTIS LAXA, AUTOSOMAL RECESSIVE, TYPE IIIB: PYCR1 (OMIM 614438)
CYANOSIS, TRANSIENT NEONATAL: HBG2 (OMIM 613977)
Cadmium Poisoning: GPX4 (PMID 20643113); HTT (PMID 19845833); SELENOP (PMID 20643113)
Cafe-au-Lait Spots: GNAS (PMID 1594625, 1944469); PMS2 (PMID 15077197); SPRED1 (PMID 17704776)
Cakut: TBX6 (PMID 30578417)
Calcification of Joints and Arteries: NT5E (OMIM 211800)
Caliciviridae Infections: FUT2 (PMID 12692541)
Campomelic Dysplasia: SOX9 (OMIM 114290)
Camptocormia: GDF3 (PMID 22613031)
Camptosynpolydactyly, Complex: BHLHA9 (OMIM 607539)
Camurati-Engelmann Syndrome: TGFB1 (OMIM 131300)
Canavan Disease: ASPA (PMID 17027983, 17194761)
Cancer Pain: TMPRSS2 (PMID 25734995)
Candidiasis: AIRE (PMID 12050215)
Candidiasis familial chronic mucocutaneous, autosomal recessive: CLEC7A (OMIM 613108)
Candidiasis, Chronic Mucocutaneous: STAT1 (PMID 21714643)
Candidiasis, Oral: LTF (PMID 16640825)
Candidiasis, Vulvovaginal: LTF (PMID 16640825)
Cantu syndrome: ABCC9 (PMID 22610116, 28842488); KCNJ8 (PMID 28842488)
Capillary Malformation-Arteriovenous Malformation: RASA1 (OMIM 608354); STAMBP (PMID 23542699)
Carbamoyl-Phosphate Synthase I Deficiency Disease: CPS1 (PMID 17310273, 8486760)
Carbohydrate Metabolism, Inborn Errors: PRKAG3 (PMID 10818001, 17878938)
Carbon Tetrachloride Poisoning: GFER (PMID 15968720); LTF (PMID 16141546)
Carboxypeptidase N Deficiency: CPN1 (OMIM 212070)
Carcinoma in Situ: PTGS2 (PMID 10582676, 10873095)
Carcinoma, Ehrlich Tumor: CEACAM20 (PMID 34605108)
Carcinoma, Embryonal: TNFRSF8 (PMID 9111512); TNFSF8 (PMID 9111512)
Carcinoma, Endometrioid: MSLN (PMID 14576474)
Carcinoma, Large Cell: CYP2A6 (PMID 17549345); PYCARD (PMID 16778195)
Carcinoma, Lewis Lung: LECT2 (PMID 30453282); TXNRD1 (PMID 16565519)
Carcinoma, Medullary: HPGD (PMID 11352223); RET (PMID 7915165)
Carcinoma, Merkel Cell: MYC (PMID 25277525)
Carcinoma, Mucoepidermoid: BAP1 (PMID 25231345)
Carcinosarcoma: TGFB1 (PMID 15132766); VIM (PMID 15132766); ZNF667-AS1 (PMID 29707199)
Cardiac Arrhythmia, Ankyrin-B-Related: ANK2 (OMIM 600919)
Cardiac Conduction System Disease: TNNI3K (PMID 32529721)
Cardiac Malformation, Cleft Lip-Palate, Microcephaly and Digital Anomalies: MEIS2 (OMIM 600987)
Cardiac Output, High: NPPB (PMID 20339970)
